Organism: Homo sapiens
Source: Gene Ontology annotations (part 1 of 2)
Aspect: biological process
Further genes annotated only to more specific terms: 1419
Evidence codes: IBA biological aspect of ancestor; IDA direct assay; IEA electronic annotation; IEP expression pattern; IGI genetic interaction; IMP mutant phenotype; ISS sequence or structural similarity; NAS non-traceable author statement; TAS traceable author statement

Genes annotated directly (220):
- ABCC2: involved in, ISS (has input ABCB1; occurs in capillary endothelial cell; occurs in brain endothelium; occurs in dentate gyrus of hippocampal formation; has input ABCB1)
- ACVRL1: involved in, ISS (has input CD34; occurs in subcardinal vein); IEA
- ADAM10: acts upstream of or within, IMP (has input ERBB4) PMID:24530397
- AGT: involved in, IDA (has input RNAcentral:URS000013D17D_9606; occurs in cardiac muscle cell; occurs in neonate stage) PMID:24296617
- ANXA7: involved in, IMP (has input ITGB4) PMID:24007983
- APLN: involved in, IGI with RNAcentral:URS00000F0F49_9606, RNAcentral:URS00000F6E49_9606 (has input FGF2; occurs in pulmonary artery endothelial cell) PMID:23263626; IGI with RNAcentral:URS00000F0F49_9606, RNAcentral:URS00000F6E49_9606 (has input FGFR1) PMID:23263626
- APLNR: acts upstream of, ISS (has input UniProtKB:P28235; occurs in aorta endothelium; has input UniProtKB:Q01231; occurs in aorta endothelium; has input UniProtKB:P29533)
- APOE: involved in, ISS (has input LGMN; occurs in artery); IEA
- APP: involved in, IGI with WNT3A (occurs in neuron; has input CCND1; part of negative regulation of canonical Wnt signaling pathway) PMID:18234671; IGI with WNT3A (occurs in neuron; has input LEF1; part of negative regulation of canonical Wnt signaling pathway) PMID:18234671; IGI with WNT3A (occurs in neuron; has input AXIN2; part of negative regulation of canonical Wnt signaling pathway) PMID:18234671; TAS (has input LRP1; causally upstream of regulation of receptor-mediated endocytosis) PMID:20005821; 6 more
- ATOH8: involved in, IMP (has input RNAcentral:URS0000245997_9606; occurs in endothelial cell of umbilical vein) PMID:27780851
- ATP2B4: involved in, IDA (occurs in endothelial cell of umbilical vein; has input PTGS2; part of negative regulation of calcineurin-NFAT signaling cascade) PMID:25147342; IDA (occurs in endothelial cell of umbilical vein; has input RCAN1; part of negative regulation of calcineurin-NFAT signaling cascade) PMID:25147342; IEA
- AURKA: involved in, IMP PMID:28218735
- BMP2: acts upstream of, IDA (has input CEBPA; part of negative regulation of fat cell differentiation; occurs in mesenchymal stem cell of adipose tissue; has input PPARG; part of negative regulation of fat cell differentiation) PMID:23399447 | involved in, IDA (has input RNAcentral:URS00006A5ABA_9606; occurs in endothelial cell of artery; occurs in coronary artery) PMID:28124060
- BMP4 (bone morphogenetic protein 4): involved in, IDA (has input THBS1; occurs in endothelial cell of umbilical vein) PMID:28124060
- BMPR1A: acts upstream of or within, ISS (has input NPPA; occurs in cardiac atrium; has input BMP10; occurs in cardiac atrium)
- C1QTNF3: involved in, IDA (has input ENSEMBL:ENSRNOT00000028033; has input ENSEMBL:ENSRNOP00000030913) PMID:20952387
- CCL3: involved in, IDA (occurs in osteoblast; has input BGLAP; has input SP7) PMID:21403648
- CCR1: involved in, IMP (occurs in osteoblast; has input BGLAP; has input SP7) PMID:21403648
- CD28: involved in, IMP (occurs in mesenchymal stem cell; has input LGALS2; has input LGALS3; has input LGALS4; has input LGALS12) PMID:23817958
- CD34: involved in, IMP PMID:15969628
- CD3E: involved in, IMP PMID:23817958
- CDKN2B-AS1: involved in, IMP (has input CDKN2B; has input CDKN2A; has input E2F1; has input CDH1; has input CDKN2A) PMID:28344092
- CELF1: acts upstream of or within, IMP (has input ABCA1; happens during macrophage activation) PMID:27230130
- CHD4: involved in, IGI with ZNF410 (has input HBG1; occurs in erythroid lineage cell; has input HBG2; occurs in erythroid lineage cell) PMID:33301730; IDA PMID:33859416
- CHMP1A: acts upstream of or within, IDA PMID:11559747
- CILP: involved in, IDA (has input CCN2; occurs in cardiac ventricle fibroblast; part of cellular response to transforming growth factor beta stimulus) PMID:29167509; IDA (has input ACTA2; occurs in cardiac ventricle fibroblast; part of cellular response to transforming growth factor beta stimulus) PMID:29167509
- CITED2: involved in, IDA PMID:15051727
- CLDN19: involved in, IMP (occurs in retinal pigment epithelial cell; has input MYC; occurs in retinal pigment epithelial cell; has input EGFR) PMID:27593915
- CLDN3: involved in, IMP (occurs in retinal pigment epithelial cell; has input EGFR; occurs in retinal pigment epithelial cell; has input MYC) PMID:27593915
- CLDN5: involved in, IMP (occurs in retinal blood vessel endothelial cell; has input CLDN2; occurs in retinal pigment epithelial cell; has input CLDN2) PMID:25323998; ISS; IEA
- CNOT7: involved in, IMP (has input ICAM1; has input CXCL8) PMID:25038453
- CNPY2: acts upstream of, ISS PMID:22378787
- CPNE1: involved in, IMP (has input RELA) PMID:18212740
- CREB3L1: involved in, IDA (has input FGF2; occurs in endothelial cell of umbilical vein) PMID:27121396
- CRKL: involved in, IMP (occurs in glial cell; has input MMP9) PMID:23959425
- CXCL8: acts upstream of or within, IDA (has input CDH1; part of negative regulation of cell adhesion molecule production) PMID:29048659
- DAXX (death domain associated protein): involved in, IDA PMID:10698492
- DDRGK1: involved in, IMP (has input NFKBIA) PMID:23675531
- DGKQ: involved in, IMP (has input CYP21A2) PMID:24369117
- DICER1: acts upstream of, IMP (has input TLR2; occurs in synovial cell; occurs in layer of synovial tissue; occurs in knee joint) PMID:22105995 | involved in, IMP (has input EFNA3; occurs in microvascular endothelial cell) PMID:23322395
- DIP2A: involved in, IDA PMID:20860622
- DLL4: involved in, IDA (has input MAPK3; occurs in endothelial cell of umbilical vein; has input MAPK1; has input KDR) PMID:23388056
- DNMT1 (DNA methyltransferase 1): involved in, IMP (has input SOD2; occurs in smooth muscle cell of the pulmonary artery) PMID:27021683
- EDN1: involved in, IDA (has input NOS3) PMID:16820593; IEA
- EMILIN1 (elastin microfibril interfacer 1): involved in, ISS (occurs in aortic valve; part of aortic valve morphogenesis; has input TGFB1); ISS (occurs in aortic valve; part of aortic valve morphogenesis; has input LAMP2); ISS (occurs in aortic valve leaflet; part of aortic valve morphogenesis; has input MMP2; positively regulates extracellular matrix assembly); ISS (occurs in aortic valve leaflet; part of aortic valve morphogenesis; has input MMP9; positively regulates extracellular matrix assembly); 9 more
- ENG: involved in, ISS (occurs in subcardinal vein; has input CD34); IEA
- ERP29: involved in, IDA (has input ITGB1; has input PLAUR; has input EGFR; has input CCND2) PMID:22064321
- ESR1: involved in, IDA (has input HYAL1) PMID:21695196
- FBXW7: involved in, IGI with RNAcentral:URS00001CC379_9606 (has input SREBF2; occurs in nucleus) PMID:23823476; IMP (has input SREBF1; occurs in nucleus) PMID:23823476
- FGF19: involved in, IDA (has input CYP7A1; occurs in hepatocyte) PMID:19085950
- FGF2: acts upstream of, NAS (has output FGFR1; has input FGFR1; occurs in endothelial cell of umbilical vein; causally upstream of negative regulation of fibroblast growth factor receptor signaling pathway) PMID:24463821; NAS (has output GPC1; has input GPC1; occurs in endothelial cell of umbilical vein; causally upstream of negative regulation of fibroblast growth factor receptor signaling pathway) PMID:24463821
- FLOT2: involved in, IMP (has input BACE1) PMID:24612608
- FOXP1: involved in, IDA (has input CD22) PMID:30111844
- GATA2: involved in, IMP (has input RNAcentral:URS0000245997_9606; occurs in endothelial cell of umbilical vein) PMID:27780851
- GATA5: involved in, ISS (has input NPPA; occurs in heart left ventricle; part of aortic valve morphogenesis); ISS (has input NPPA; occurs in interventricular septum; part of aortic valve morphogenesis); ISS (has input NPPB; occurs in heart left ventricle; part of aortic valve morphogenesis); ISS (has input NPPB; occurs in interventricular septum; part of aortic valve morphogenesis); 2 more
- GPER1: involved in, IMP (has input CCNB1) PMID:23840305; ISS
- GSK3B: acts upstream of, IMP (has input CDKN1A) PMID:27050373; IMP (has input SOX2) PMID:28122350; IMP (has input POU5F1) PMID:28122350
- HAND2: involved in, IMP (has input BMP7; occurs in heart; happens during cellular response to stress; has input SLIT3; occurs in heart) PMID:24161931
- HAVCR2: involved in, IMP PMID:25578313
- HDAC1: involved in, IMP PMID:16581785
- HIF1A: involved in, IMP (has input KDR; occurs in blood vessel endothelial cell) PMID:26879375
- HINFP: involved in, IMP PMID:15541338; IMP PMID:17974976
- HRAS: involved in, IDA PMID:23027131
- IFNA2 (interferon alpha 2): involved in, IDA PMID:20554961
- IFNG: involved in, IDA PMID:23817958; ISS (occurs in microglial cell; has input MRC1); ISS (has input SLC40A1; has input PFKFB1; has input PFKFB1; has input SLC40A1)
- IGF1: involved in, IDA (has input CILP; occurs in cardiac ventricle fibroblast) PMID:29167509; IEA
- INS (insulin): acts upstream of, IDA (occurs in neuron; has input RNAcentral:URS0000591950_9606) PMID:31501273; IDA (occurs in neuron; has input HNRNPK) PMID:31501273
- ITGB8 (integrin subunit beta 8): involved in, IMP (has input ITGA3; has input ITGA4; has input ITGA6; has input ITGA7; has input ITGA11) PMID:24312400
- KDM4A: involved in, IMP (has input ATG7; has input WIPI1; has input ATG14) PMID:25660547
- KDR: involved in, IDA (has input RNAcentral:URS0000666A9B_9606; part of cellular response to hydrogen sulfide) PMID:26879375
- KLF4 (KLF transcription factor 4): involved in, IGI with RNAcentral:URS00003768C5_9606 (part of cellular response to tumor necrosis factor; has input CCL2; occurs in endothelial cell of artery) PMID:22267480; IGI with RNAcentral:URS00003768C5_9606 (part of cellular response to tumor necrosis factor; has input VCAM1; occurs in endothelial cell of artery) PMID:22267480; IGI with RNAcentral:URS00003768C5_9606 (part of cellular response to tumor necrosis factor; has input SELE; regulates leukocyte tethering or rolling; occurs in endothelial cell of artery) PMID:22267480
- LGALS9: involved in, IDA PMID:23408620; IMP PMID:25578313
- LGMN: involved in, IMP (causally upstream of cyclin-dependent protein serine/threonine kinase activity; has input CCNE1) PMID:21237226
- LRP1: involved in, ISS (has input TGFB1; occurs in pulmonary artery; has input CCN2; occurs in pulmonary artery; has input NOX4) PMID:31023188
- LRP3: involved in, IMP (occurs in bone marrow cell; has input ADIPOQ; occurs in bone marrow cell; has input FABP4; occurs in bone marrow cell) PMID:28340487
- MAPT: involved in, IMP (occurs in cerebral cortex; has input FOS) PMID:23164821
- MARK1: acts upstream of, IDA (has input VIM) PMID:31281935; IDA (has input CDH2) PMID:31281935
- MECP2: involved in, IDA (occurs in endothelial cell of umbilical vein; has input SIRT1) PMID:23960241; IEA
- MEF2C: involved in, ISS
- MIF: involved in, IDA PMID:10562313
- MIR100: acts upstream of, IMP (has input RUNX2; occurs in mesenchymal stem cell of adipose tissue; part of negative regulation of osteoblast differentiation) PMID:22684006
- MIR101-1: acts upstream of, IMP (has input CLDN5; occurs in brain microvascular endothelial cell) PMID:23554480 | acts upstream of or within, IDA (has input BCL2; occurs in endothelial cell of umbilical vein) PMID:31934175
- MIR106A: acts upstream of, IMP (has input RUNX2; occurs in mesenchymal stem cell of adipose tissue; part of negative regulation of osteoblast differentiation; has input SP7; occurs in mesenchymal stem cell of adipose tissue) PMID:23399447
- MIR106B: acts upstream of, IDA (has input CCN2; occurs in myometrial cell) PMID:22556343; IDA (has input SERBP1; occurs in myometrial cell) PMID:22556343 | acts upstream of or within, IDA (has input PLAU; occurs in myometrial cell) PMID:22556343; IDA (has input PTX3; occurs in myometrial cell) PMID:22556343
- MIR125A: involved in, IDA (has input BCL2; occurs in endothelial cell of umbilical vein) PMID:25116893
- MIR125B1: acts upstream of, IGI with BMPR1B (occurs in mesenchymal stem cell of the bone marrow; has input RUNX2; part of negative regulation of osteoblast differentiation; occurs in mesenchymal stem cell of the bone marrow; has input SP7) PMID:28214897
- MIR1262: acts upstream of or within, IGI with GBA1 (occurs in fibroblast; has input SCARB2) PMID:25584808
- MIR128-1: acts upstream of or within, IDA (has input SREBF1) PMID:23990020
- MIR132 (microRNA 132): involved in, IDA (has input SREBF1; occurs in endothelial cell of umbilical vein; has input FASN; occurs in endothelial cell of umbilical vein; has input HMGCR) PMID:24924687; IDA (has input VWF; occurs in blood vessel endothelial cell; has input VEGFB; occurs in blood vessel endothelial cell; has input PECAM1) PMID:25217442; IDA (has input TIE1; occurs in blood vessel endothelial cell; has input EPAS1; occurs in blood vessel endothelial cell; has input AQP1) PMID:25217442
- MIR135B: acts upstream of, IDA (has input TP53) PMID:23594704
- MIR140: acts upstream of, IMP (has input RUNX2; causally upstream of negative regulation of BMP signaling pathway; occurs in mesenchymal stem cell) PMID:24928442; IMP (has input SMAD5; part of negative regulation of BMP signaling pathway; occurs in mesenchymal stem cell; part of negative regulation of SMAD protein signal transduction; has input BMPR2) PMID:24928442 | involved in, IDA (has input TLR4) PMID:30233718
- MIR144: acts upstream of or within, IDA (has input VIM; part of negative regulation of epithelial to mesenchymal transition; has input FN1; has output FN1; part of negative regulation of glycoprotein biosynthetic process) PMID:27785072
- MIR146A: involved in, IDA (occurs in neural stem cell; has input NOTCH1; part of regulation of stem cell differentiation) PMID:29384235
- MIR155: involved in, IDA (has input IL6; occurs in immature conventional dendritic cell; has input IL1B; occurs in immature conventional dendritic cell) PMID:22815348
- MIR17: acts upstream of, IMP (has input RUNX2; occurs in mesenchymal stem cell of adipose tissue; part of negative regulation of osteoblast differentiation) PMID:23399447; IMP (has input SP7; occurs in mesenchymal stem cell of adipose tissue; part of negative regulation of osteoblast differentiation) PMID:23399447 | involved in, IDA (has input CDKN1A; occurs in pulmonary artery; occurs in vascular associated smooth muscle cell) PMID:22161164
- MIR181A2: involved in, IGI with RNAcentral:URS00001A9746_9606, RNAcentral:URS0000229622_9606, RNAcentral:URS00004449AE_9606 (has input TP53; part of response to UV) PMID:18728182; IGI with RNAcentral:URS0000229622_9606 (has input TP53; part of response to UV) PMID:18728182
- MIR183: acts upstream of, IDA (has input TIMP1) PMID:25152390; IDA (has input TIMP2) PMID:25152390; IDA (has input TIMP3) PMID:25152390; IDA (has input CDKN1A) PMID:25152390; 2 more | acts upstream of or within, IDA (has input AURKA; occurs in trabecular meshwork cell; has input AURKA; occurs in fibroblast of dermis) PMID:19940135; IDA (has input AURKB; occurs in trabecular meshwork cell; has input AURKB; occurs in fibroblast of dermis) PMID:19940135
- MIR185: involved in, IGI with RNAcentral:URS00004176D4_9606 (has input LDLR; occurs in hepatocyte) PMID:24296663; IGI with RNAcentral:URS00004176D4_9606 (has input FDFT1; occurs in hepatocyte; part of cellular response to cholesterol) PMID:24296663; IGI with RNAcentral:URS00004176D4_9606 (has input HMGCR; occurs in hepatocyte; part of cellular response to cholesterol; negatively regulates hydroxymethylglutaryl-CoA reductase (NADPH) activity) PMID:24296663; IGI with RNAcentral:URS00002367FA_9606 (has input LDLR; occurs in hepatocyte) PMID:24296663; 2 more
- MIR186: acts upstream of or within, IMP (has input GSTP1) PMID:26626440
- MIR199A1: involved in, IDA (has input PAX7; occurs in myoblast) PMID:23764775; IDA (occurs in myoblast; has input MYOD1) PMID:23764775
- MIR19A: acts upstream of or within, IGI with GBA1 (occurs in fibroblast; has input SCARB2) PMID:25584808
- MIR19B1: involved in, IDA (has input ABCA1; occurs in macrophage derived foam cell; part of cellular response to diosgenin) PMID:25765596
- MIR200B: involved in, IDA (has input ZEB1; occurs in microvascular endothelial cell; has input ZEB2; occurs in microvascular endothelial cell) PMID:21081489; IMP (has input MMP1; occurs in microvascular endothelial cell; has input KDR; occurs in microvascular endothelial cell) PMID:21081489
- MIR205: acts upstream of, IDA (has input ID1; occurs in endothelial cell) PMID:23800974
- MIR206 (microRNA 206): acts upstream of, IDA (has input PCNA; occurs in vascular associated smooth muscle cell; occurs in aorta) PMID:28342807; IDA (has input MKI67; occurs in vascular associated smooth muscle cell; occurs in aorta) PMID:28342807
- MIR20A (microRNA 20a): involved in, IGI with BMP2 (part of cellular response to hypoxia; occurs in smooth muscle cell of the pulmonary artery; has input ID1; part of negative regulation of BMP signaling pathway; part of cellular response to hypoxia) PMID:22450430; IMP (has input SMAD5) PMID:22450430
- MIR21: acts upstream of, IGI with IL1B (has input SELE; occurs in aortic endothelial cell) PMID:25327529; IGI with IL1B (has input VCAM1; occurs in aortic endothelial cell) PMID:25327529; IMP (has input UniProtKB:A0A087WU25; occurs in liver) PMID:21562928 | involved in, IMP (has input BCL2) PMID:17072344; IDA (has input SOD2; occurs in adult endothelial progenitor cell; has input SPRY2; occurs in adult endothelial progenitor cell; has input SOD2) PMID:20489163; IDA (has input SULF1) PMID:23684551
- MIR212: involved in, IDA (has input GJA5; occurs in blood vessel endothelial cell; has input TIE1; occurs in blood vessel endothelial cell; has input EPAS1) PMID:25217442; IDA (has input VEGFB; occurs in blood vessel endothelial cell; has input PECAM1; occurs in blood vessel endothelial cell; has input LYVE1) PMID:25217442 | acts upstream of, IDA (has input TJP1) PMID:18162065
- MIR214: acts upstream of, IMP (occurs in mesenchymal stem cell of the bone marrow; has input RUNX2; part of negative regulation of osteoblast differentiation; occurs in mesenchymal stem cell of the bone marrow; has input BGLAP) PMID:30703347 | involved in, IDA (has input MYOCD; occurs in smooth muscle cell of the pulmonary artery; has input MYH11; occurs in smooth muscle cell of the pulmonary artery; has input SMTN) PMID:27144530
- MIR27A: acts upstream of, IGI with IL1B (has input SELE; occurs in aortic endothelial cell) PMID:25327529; IGI with IL1B (has input VCAM1; occurs in aortic endothelial cell) PMID:25327529 | acts upstream of or within, ISS (has input UniProtKB:O35793; occurs in mesenchymal stem cell of the bone marrow) PMID:27910957 | involved in, IDA (occurs in macrophage; has input CD36) PMID:24608080
- MIR27B: acts upstream of, IMP (has input UniProtKB:A0A087WU25; occurs in liver) PMID:21562928 | involved in, IDA (occurs in macrophage; has input CD36) PMID:24608080; IDA (has input ANGPTL3) PMID:26520906
- MIR29A: involved in, IDA (has input FGB; has input FGG) PMID:20570858
- MIR29B1: acts upstream of, IDA (has input IFNL1; part of negative regulation of type III interferon production; occurs in peripheral blood mononuclear cell) PMID:23729669 | involved in, IDA (has input STC2; occurs in trabecular meshwork cell) PMID:19956414; IDA (has input COL5A1; occurs in trabecular meshwork cell) PMID:19956414; IDA (has input STC1; occurs in trabecular meshwork cell) PMID:19956414; IDA (has input LOXL2; occurs in trabecular meshwork cell) PMID:19956414; 4 more
- MIR29C: involved in, IDA (has input FGB; has input FGG) PMID:20570858; IDA (has input VEGFA; occurs in endothelial cell of umbilical vein) PMID:26175848
- MIR30C2: involved in, IDA (has input MMP9) PMID:25732226
- MIR338 (microRNA 338): involved in, IDA (has input MMP9) PMID:21671467
- MIR33A: involved in, IDA (has input CYP8B1; occurs in hepatocyte) PMID:23536474
- MIR34A: acts upstream of or within, IMP (has input SIRT1; occurs in hepatocyte) PMID:26330104
- MIR449A (microRNA 449a): involved in, IDA (has input XIAP; has input BCL2; has input MMP2; has input MMP9) PMID:25487955
- MIR451A: involved in, IDA (has input MMP9; has input AKT1; has input CCND1; has input BCL2; has input MMP2) PMID:20816946
- MIR492 (microRNA 492): involved in, IDA (has input VEGFA; occurs in endothelial cell of umbilical vein) PMID:23802567; IDA (has input NOS3; occurs in endothelial cell of umbilical vein) PMID:23802567

GO term: negative regulation of gene expression
Any process that decreases the frequency, rate or extent of gene expression. Gene expression is the process in which a gene's coding sequence is converted into a mature gene product (protein or RNA).
Identifier: GO:0010629
Parent terms: is a regulation of gene expression; is a negative regulation of macromolecule biosynthetic process
Regulates: negatively regulates gene expression
Child terms with annotated genes: negative regulation of cytokine production (370); negative regulation of production of molecular mediator of immune response (34); mRNA catabolic process (142); transposable element silencing (43); post-transcriptional gene silencing (680); negative regulation of translation (217); regulatory ncRNA-mediated gene silencing (738); negative regulation of RNA splicing (33); negative regulation of gene expression, epigenetic (265); mRNA destabilization (191); negative regulation of protein maturation (22); negative regulation of miRNA processing (8); negative regulation of rRNA processing (2); negative regulation of tRNA processing (1)
